Organism: Rattus norvegicus
Source: Gene Ontology annotations
Aspect: molecular function
Evidence codes: IEA electronic annotation; IMP mutant phenotype

Genes annotated directly (3):
- Ppp1r3e: enables, IMP (occurs in liver) PMID:15752363
- Ppp1r3b: enables, IMP PMID:15752363; IEA
- Ppp1r3c: enables, IMP PMID:15752363; IEA

GO term: [phosphorylase] phosphatase activity
Catalysis of the reaction: [phosphorylase a] + 4 H2O = 2 [phosphorylase b] + 4 phosphate.
Identifier: GO:0050196
Synonyms: phosphorylase phosphatase activity
Parent terms: is a phosphoprotein phosphatase activity
